MEMBRANE MICRODOMAIN
Homo sapiens, Enrichr library COMPARTMENTS Curated 2025

Set type: proteins located in a subcellular compartment
Resource: https://compartments.jensenlab.org/Search

Genes (208):
ABCA1, ABCG2, ACD, ACE2, ADAM17, ADCY2, ADCY8, ADD2, ADTRP, AKAP5, AKAP6, ANGPT1, ANXA13, APP, ARC, ARID3A, ARID3C, ASAH2, ATP1A4, ATP2B4, BEST1, BTK, CAPN2, CARD11, CAV1,
CAV2, CAV3, CAVIN1, CAVIN2, CAVIN3, CAVIN4, CBL, CD177, CD226, CD24, CD320, CD36, CD4, CD48, CD55, CD79A, CD8A, CDH13, CHRFAM7A, CHRNA3, CHRNB2, CLIP3, CLN3, CLN6, CORIN,
CORO1C, CR1, CRIPTO, CTSD, CXADR, DLC1, DLL1, DMD, EEIG1, EGFR, EHD2, ENTPD1, ERLIN1, ERLIN2, EZR, F2R, FAIM2, FASN, FLOT1, FLOT2, FURIN, FXYD1, FYB2, FYN, FZR1,
GAB2, GHSR, GJA1, GP6, GPC1, GPM6B, GPRC5B, HCK, HDAC6, HYAL2, IL6ST, INSR, IRS1, ITGAM, ITGB1, ITGB2, ITLN1, JAK2, KCNA5, KCND2, KCNE3, KCNMA1, KCNQ1, KDR, KIF18A,
LAMTOR1, LAMTOR2, LAMTOR3, LAMTOR4, LAMTOR5, LCK, LCP2, LRP8, LRRK2, LYN, LYPD4, MAL2, MALL, MAPK1, MAPK3, MAPT, MFAP3, MLC1, MMAB, MMACHC, MMP12, MS4A1, MS4A4A, MYADM, MYO1E,
MYOF, NANOS1, NANOS3, NDUFA2, NFAM1, NPHS2, NTSR1, OLR1, ORAI1, P2RX1, PACSIN2, PAG1, PDPN, PGK1, PI4K2A, PIKFYVE, PLCG2, PLPP1, PLPP2, PLPP3, PLSCR1, PLVAP, POPDC1, PPP2CA, PPP2R1B,
PPT1, PRKAR1A, PRKAR2A, PRKCA, PRNP, PRTN3, PSEN1, PTCH1, PTGIS, PTPRC, RANGRF, RAP2B, RFTN1, RIT2, RTN4R, RTN4RL2, S1PR1, SCARB1, SCN5A, SDCBP, SELE, SELPLG, SERPINH1, SHH, SKAP1,
SLC1A2, SLC39A6, SLC6A3, SLC6A4, SLC7A8, SLC9A1, SMPD2, SORBS1, SPNS1, SRC, STIM1, STOM, STOML2, STX12, SULF1, TEK, TEX101, TFPI, TGFBR1, TGFBR2, THY1, TIRAP, TLR1, TLR2, TLR6,
TNF, TNFRSF10A, TNFRSF11A, TNFRSF1A, TNFRSF1B, TREM2, VCL, VDAC2
